Set: synchronous bilateral breast carcinoma
Species: Homo sapiens
Database: Harmonizome dataset DISEASES Text-mining Gene-Disease Association Evidence Scores
Set type: disease
Association: gene-disease associations from automated text-mining of biomedical literature
Measurement: association by text-mining

Genes (9):
PRB3, ATM, BRCA2, RB1, PTEN, TP53, BRCA1, PGR, CCND1
